DNA metabolic process
Caenorhabditis elegans, Gene Ontology annotations

Any cellular metabolic process involving deoxyribonucleic acid. This is one of the two main types of nucleic acid, consisting of a long, unbranched macromolecule formed from one, or more commonly, two, strands of linked deoxyribonucleotides.

Identifier: GO:0006259
Synonyms: cellular DNA metabolism; DNA metabolism
Parent terms: is a nucleic acid metabolic process
Child terms with annotated genes: telomere maintenance (26); DNA double-strand break processing (8); DNA replication (90); DNA topological change (7); DNA replication initiation (18); DNA repair (186); base-excision repair, AP site formation (2); base-excision repair, gap-filling (3); nucleotide-excision repair, DNA gap filling (4); DNA damage tolerance (10); DNA modification (1); DNA catabolic process (17); DNA recombination (102); DNA strand elongation (12); mitochondrial DNA metabolic process (10); DNA replication, Okazaki fragment processing (1); meiotic DNA double-strand break formation (6); DNA strand invasion (3); DNA protection (2); maintenance of DNA repeat elements (3); DNA-templated DNA replication maintenance of fidelity (11); resolution of DNA recombination intermediates (4); DNA biosynthetic process (25)
Aspect: biological process
Evidence codes: IDA direct assay; IEA electronic annotation

Genes annotated directly (2):
- dna-2 (DNA replication ATP-dependent helicase/nuclease DNA2): involved in, IDA PMID:15745997
- wrn-1 (ATP-dependent helicase wrn-1): involved in, IDA PMID:18558712; IDA PMID:22257160

Genes annotated directly: involved in, IEA (13):
- rad-51 (DNA repair protein RAD51 homolog)
- cin-4 (DNA topoisomerase-like protein cin-4)
- rev-1 (DNA repair protein REV1)
- polk-1 (DNA polymerase kappa)
- nuc-1 (Deoxyribonuclease-2)
- R05D3.12 (DNA topoisomerase 2;Putative DNA topoisomerase 2, mitochondrial)
- crn-7 (Cell-death-related nuclease 7)
- crn-6 (Cell death-related nuclease 6)
- top-2 (DNA topoisomerase 2 top-2)
- pold-2 (putative DNA polymerase delta small subunit)
- pms-2 (Mismatch repair endonuclease PMS2)
- top-3A (DNA topoisomerase 3)
- spo-11 (DNA topoisomerase (ATP-hydrolyzing);Meiotic recombination protein spo-11)

Further genes annotated to more specific terms (259):
agt-1, apn-1, asfl-1, atl-1, atm-1, brc-1, brc-2, brd-1, C11G6.2, C23H4.6, C25F9.2, C27H6.9, C37H5.5, C44C10.10, cdc-6, cdt-1, ceh-37, cku-70, cku-80, clk-2, coh-1, com-1, cosa-1, cps-6, crn-1,
crn-2, crn-3, crn-4, crn-5, csa-1, csb-1, ctf-4, cye-1, cyn-13, D1007.8, D1053.2, dcr-1, ddb-1, div-1, dnsn-1, dog-1, dot-1.1, dot-1.2, dot-1.3, dot-1.4, dot-1.5, dss-1, dvc-1, ekl-4, eme-1,
ercc-1, evl-18, exo-1, exo-3, F23F1.5, F35H10.5, F40G9.17, F42A6.5, F44B9.8, F45E1.4, F53H4.6, F54E12.2, fan-1, fcd-2, fnci-1, garr-1, gcna-1, gen-1, gtf-2H1, gtf-2H2C, gtf-2H3, gtf-2H4, gtf-2H5, hda-2, hda-3,
helq-1, him-14, him-17, him-18, him-19, him-3, him-5, him-6, his-12, his-16, his-19, his-21, his-3, his-30, his-33, his-43, his-47, his-51, his-53, his-57, his-61, his-65, his-68, his-7, hpr-17,
hpr-9, hsr-9, htp-1, htp-2, htp-3, JC8.7, K02F3.12, K07C5.3, K12D12.5, lem-3, lig-1, lig-4, lis-1, mcm-10, mcm-2, mcm-3, mcm-4, mcm-5, mcm-6, mcm-7, mlh-1, mnat-1, morc-1, mre-11, mrt-1,
mrt-2, msh-2, msh-5, msh-6, mtss-1, mus-81, mut-7, mys-1, nabp-1, nanp-1, nap-1, nmad-1, nse-1, nse-4, nth-1, orc-1, orc-2, orc-4, orc-5, parp-1, parp-2, pch-2, pcn-1, pif-1, pola-1,
pold-1, pole-1, pole-2, pole-3, pole-4, polg-1, polh-1, polq-1, pot-1, pot-2, pph-4.1, pph-4.2, pri-1, pri-2, pro-1, psf-1, psf-2, psf-3, R03H10.6, R03H10.7, R04F11.3, rad-23, rad-50, rad-54.B, rad-54.L,
rcq-5, rec-1, rec-8, rev-3, rfc-1, rfc-2, rfc-3, rfc-4, rfs-1, rif-1.1, rif-1.2, rmh-1, rmh-2, rmif-2, rnh-1.0, rnh-1.1, rnh-1.2, rnh-1.3, rnh-2, rpa-1, rpa-2, rpa-4, rpb-9, rtel-1, scc-1,
scc-2, scc-3, sld-5, slx-1, smc-5, smc-6, smrc-1, smrd-1, sws-1, syp-2, syp-3, syp-4, syp-5, T02C1.2, T09F3.4, T09F3.5, T19C9.10, T23H2.3, T24C4.5, T24H7.9, tag-307, tank-1, tdpo-1, tdpt-1, tim-1,
tipn-1, tofu-6, top-1, top-3B, tres-1, trt-1, trul-1, twnk-1, ubc-1, ubc-13, ubql-1, uev-1, ung-1, uvs-1, W02F12.4, wah-1, wdr-48, xpa-1, xpb-1, xpc-1, xpd-1, xpf-1, Y116F11A.1, Y17G7B.12, Y48E1C.1,
Y57A10A.13, Y73B6BL.14, zhp-1, zhp-2, zhp-3, zhp-4, ZK1098.3, ZK1248.11, ztf-8
